Organism: Mus musculus
Source: miEAA, miRWalk GO mature

microRNAs (5):
- mmu-miR-24-3p
- mmu-miR-26a-5p
- mmu-miR-340-5p
- mmu-miR-362-5p
- mmu-miR-9-5p

microRNA set: GO0043619 regulation of transcription from rna polymerase ii promoter in response to oxidative stress
